microRNA set: GORASP2
Species: Homo sapiens
Database: miEAA, NPInter precursor

microRNAs (6):
hsa-mir-216b hsa-mir-181c hsa-mir-451a hsa-mir-148a hsa-mir-148b hsa-mir-320a
